Relations of Homo sapiens ADAD2 in curated interaction databases, through Pathway Commons

ADAD2 interacts with APP (BioGRID) [PMID 21832049]; BAG5 (BioGRID) [PMID 33961781]; CRTAP (BioGRID) [PMID 33961781]; HSPA2 (BioGRID) [PMID 33961781]; HSPA8 (BioGRID) [PMID 33961781]; P3H1 (BioGRID) [PMID 33961781]; TUBB8 (BioGRID) [PMID 33961781]; TUSC2 (BioGRID) [PMID 33961781].